Organism: Homo sapiens
Source: miEAA, miRWalk GO mature

microRNAs (16):
- hsa-miR-10a-5p
- hsa-miR-10b-5p
- hsa-miR-130b-3p
- hsa-miR-132-3p
- hsa-miR-181a-5p
- hsa-miR-21-5p
- hsa-miR-210-3p
- hsa-miR-26b-5p
- hsa-miR-320a-3p
- hsa-miR-335-5p
- hsa-miR-34a-5p
- hsa-miR-361-5p
- hsa-miR-484
- hsa-miR-505-3p
- hsa-miR-92a-3p
- hsa-miR-93-5p

microRNA set: GO0005005 transmembrane ephrin receptor activity
